# ATMIN (ATM interactor)

Organism: Homo sapiens
Source: ChEA3 tissue library, circulatory
Content: genes co-expressed with the factor in samples of this tissue

Co-expressed genes (300):
SLC37A3 RPS6KC1 VPS41 XPOT IFT70A BIVM-ERCC5 SEC23A ZFYVE9 ZNF112 BBS12 EPRS1 COPB2 STXBP5 SKIC3 MSH3 AL109923.1 MAP2K4 ANKIB1 VTI1B BBS7 ASCC3 HEATR5A TP53BP1 TRAPPC11 ZNF322
IARS1 ERCC8 TBC1D23 ZSCAN23 ZSCAN26 ZNF132 DHX32 SLC39A6 POT1 PRPF18 CALHM5 TMEM117 ARHGAP21 CEP120 SLC30A5 USO1 ADAMTS6 HDLBP ZNF155 FBXW11 RAB3GAP1 PARD3 DZIP1 P4HA1 FKBP9
ATRN ZNF616 RP11-111K18.1 TM9SF2 SMARCA1 SPIN3 FRMD6 WDR47 ZSCAN20 FAM114A1 ZNF816 XRN2 TIGD7 FSBP WASHC5 GOLGA5 ZKSCAN5 PTPN13 PANX1 ADAM9 TXNRD3 TRAK2 SEL1L TIGD2 FAP
SEC31A RP11-611O2.3 GOPC COPB1 IFT70B SLC35B3 USP9X COL5A2 PGM3 NUDT12 MSANTD4 DNAI3 UBE2Q2 RMP64 CAND1 AC026348.1 ARMCX5 BBS9 ZNF627 LAMC1 FERMT2 TWF1 ZNF211 HSPA13 MAP3K7
DDR2 RYK LMAN1 UGGT2 GLT8D1 FBN1 AC090094.1 ITGAV AP3B1 TRIM32 TRIM37 MYO1B HLCS DDX50 ZNF229 SOCS6 DHX40 ITFG1 CPD MED23 ATG5 ABCC4 CDYL PARN SIX4
TRIT1 ZNF343 LINC02693 DESI2 GBE1 NARS1 ZNF841 KLHL5 PIGCP1 RP11-432B6.3 AP4E1 KYAT3 AGA IMPACT STT3B LTN1 PSEN1 JRKL SAR1A ZNF845 ELP2 COPA BCAT1 DEPDC7 ATP2C1
ADAMTS3 MFN1 STRADB SEMA3C GPC6 KLHL11 SARS1 ADH5 DYNC2H1 CASK DPP4 USP32 ZNF879 RAB23 LRRC17 HEPH NBAS ZNF491 ZSCAN29 GFPT1 PIK3R4 BTAF1 DDB1 GORAB ATP1B1P1
USP40 KIRREL1 MAN1A2 FIG4 ADD3 NSFP1 ZNF134 URI1 ZNF607 PLK2 LARS1 FRS2 CTD-2331H12.8 ZNF625-ZNF20 CDH11 LZTFL1 ZNF221 OPA1 ENTPD7 TBC1D19 APPL2 CALU ANKRA2 KDM5B FRG1CP
TIGD6 CCDC80 FERRY3 OSBPL2 OLFML3 ITGB1 WDR35 EXT2 PTPRK TTC12 GJA1P1 TBL2 RNF20 IARS2 ZNF354C SCFD1 RPGRIP1L ZBTB6 TPST1 ARL1 FAT1 FSIP1 NUP133 EXOC4 DCTN5
CDK14 DENND5A C1S IFT74 RP11-244H3.4 SLC25A43 HLTF ZNF625 ZNF281 FKTN TRIM23 ZNF222 PKDREJ ZMYM4 TRPC1 RPEP1 TRAPPC8 RASSF8 CCPG1 RNF170 SPATA18 ZNF140 ZNF805 OSBPL9 ZNF311
ERMAP AC096949.1 IQUB IDE ZNF263 AGGF1 RIC1 IFT80 PAPPA2 CHD8 TRIM17 DARS1 DCAF6 SLC2A3P4 UGGT1 ELP1 BMI1 NPR3 RGPD8 HECTD1 UST KIAA0753 PTGFR RP11-65B7.2 COG5
TRMT11 MORF4L1P7 ATP11C WDR41 IKBIP ZNF658 ZRANB1 CHD6 SYNC MINAR1 ADO RARS1 LACC1 GLT8D2 SLC66A3 SPTLC1 EXOC1 COG6 AREL1 UBE3C HMCN1 RALGAPA1P1 RMND1 SLC9A7 DEPTOR
